GO term: L-glutamate transmembrane transport
Species: Homo sapiens
Database: Gene Ontology annotations
Description: The directed movement of L-glutamate across a membrane by means of some agent such as a transporter or a pore.
Identifier: GO:0015813
Parent terms: is a L-glutamate import; is a L-alpha-amino acid transmembrane transport
Child terms with annotated genes: L-glutamate import across plasma membrane (6)
Aspect: biological process
Evidence codes: IBA biological aspect of ancestor; IDA direct assay; IEA electronic annotation; ISS sequence or structural similarity; TAS traceable author statement

Genes annotated directly (16):
- ARL6IP5 (ARF like GTPase 6 interacting protein 5): involved in, ISS
- PRAF2 (PRA1 domain family member 2): involved in, ISS
- SLC17A7 (solute carrier family 17 member 7): involved in, ISS; IEA
- SLC17A8 (solute carrier family 17 member 8): involved in, IDA PMID:12151341; IEA
- SLC1A1 (solute carrier family 1 member 1): involved in, IDA PMID:21123949; IDA PMID:26690923; IDA (occurs in plasma membrane) PMID:7914198; IBA
- SLC1A2 (solute carrier family 1 member 2): involved in, IDA PMID:26690923
- SLC1A3 (solute carrier family 1 member 3): involved in, IDA PMID:26690923
- SLC1A4 (solute carrier family 1 member 4): involved in, IBA
- SLC1A6 (solute carrier family 1 member 6): involved in, TAS PMID:7791878; IBA
- SLC1A7 (solute carrier family 1 member 7): involved in, ISS; IBA
- SLC25A12 (solute carrier family 25 member 12): involved in, IDA PMID:11566871; IDA PMID:19641205; IDA PMID:24515575; IBA
- SLC25A13 (solute carrier family 25 member 13): involved in, IDA PMID:11566871; IBA
- SLC25A18 (solute carrier family 25 member 18): involved in, IDA PMID:11897791; IBA
- SLC25A22 (solute carrier family 25 member 22): involved in, IDA PMID:11897791; IBA; IEA
- SLC7A11 (solute carrier family 7 member 11): involved in, IDA PMID:11133847; IDA PMID:11417227; IDA PMID:15151999; IDA PMID:34880232; 2 more
- TTYH1 (tweety family member 1): involved in, ISS; IEA

Genes annotated directly: involved in, IEA (7):
SLC17A6, SLC1A5, SLC38A6, SLC3A1, SLC7A13, TTYH2, TTYH3

Complexes and other annotated entities (1):
- XCT-4F2 heteromeric amino acid transporter complex: involved in, IEA

Further genes annotated to more specific terms (1):
NTSR1
